GO term: apoptotic process in response to mitochondrial fragmentation
Species: Sus scrofa
Database: Gene Ontology annotations
Description: Any apoptotic process that occurs as a result of mitochondrial fragmentation.
Identifier: GO:0140208
Synonyms: apoptosis in response to mitochondrial fragmentation
Parent terms: is a apoptotic process
Aspect: biological process
Evidence codes: IEA electronic annotation

Genes annotated directly (1):
- BNIP1 (BCL2 interacting protein 1): involved in, IEA
